# TG(18:1(9Z)/18:1(9Z)/20:4(5Z,8Z,11Z,14Z))[iso3]

Organism: Homo sapiens
Source: Harmonizome dataset HMDB Metabolites of Enzymes
Set type: metabolite
Association: protein-metabolite associations by manual literature curation
Measurement: association by literature curation

Genes (30):
- CPT1A (carnitine palmitoyltransferase 1A)
- PNPLA4 (patatin like domain 4, phospholipase and triacylglycerol lipase)
- MOGAT3 (monoacylglycerol O-acyltransferase 3)
- APOC2 (apolipoprotein C2)
- LIPG (lipase G, endothelial type)
- P4HB (prolyl 4-hydroxylase subunit beta)
- LIPC (lipase C, hepatic type)
- PNLIPRP3 (pancreatic lipase related protein 3)
- CPT1B (carnitine palmitoyltransferase 1B)
- PLB1 (phospholipase B1)
- MTTP (microsomal triglyceride transfer protein)
- LPL (lipoprotein lipase)
- DGAT1 (diacylglycerol O-acyltransferase 1)
- PNLIP (pancreatic lipase)
- PNLIPRP1 (pancreatic lipase related protein 1)
- PNPLA2 (patatin like domain 2, triacylglycerol lipase)
- CES1 (carboxylesterase 1)
- MOGAT2 (monoacylglycerol O-acyltransferase 2)
- LIPE (lipase E, hormone sensitive type)
- LIPF (lipase F, gastric type)
- GPAT3 (glycerol-3-phosphate acyltransferase 3)
- PNLIPRP2 (pancreatic lipase related protein 2 (gene/pseudogene))
- LIPA (lipase A, lysosomal acid type)
- CEL (carboxyl ester lipase)
- MOGAT1 (monoacylglycerol O-acyltransferase 1)
- PNPLA3 (patatin like domain 3, 1-acylglycerol-3-phosphate O-acyltransferase)
- MGLL (monoglyceride lipase)
- CPT2 (carnitine palmitoyltransferase 2)
- DGAT2 (diacylglycerol O-acyltransferase 2)
- PLIN4 (perilipin 4)

Link: http://www.hmdb.ca/metabolites/HMDB05456
